GO term: EMC complex
Species: Caenorhabditis elegans
Database: Gene Ontology annotations
Description: A transmembrane protein complex located in the endoplasmic reticulum (ER) involved in the insertion of newly synthesized proteins in the membrane of the ER. In S. cerevisiae, it has six members: EMC1, EMC2, AIM27, EMC4, KRE27, and EMC6.
Identifier: GO:0072546
Parent terms: is a membrane protein complex; is a endoplasmic reticulum protein-containing complex; part of endoplasmic reticulum membrane
Aspect: cellular component
Evidence codes: IBA biological aspect of ancestor; IEA electronic annotation

Genes annotated directly (5):
- emc-1 (ER membrane protein complex subunit 1;WD_REPEATS_REGION domain-containing protein): part of, IEA; IBA
- emc-6 (ER membrane protein complex subunit 6): part of, IEA; IBA
- F25H2.4 (MPN domain-containing protein): part of, IEA; IBA
- emc-5 (Membrane magnesium transporter): part of, IBA; IEA
- emc-2 (ER membrane protein complex subunit 2): part of, IBA; IEA

Genes annotated directly: part of, IBA (4):
- Y43F8C.7 (ER membrane protein complex subunit 10)
- perm-3 (ER membrane protein complex subunit 4)
- emc-3 (ER membrane protein complex subunit 3)
- C35D10.1 (ER membrane protein complex subunit 7 homolog)
